Organism: Danio rerio
Source: Alliance of Genome Resources disease annotations
Evidence codes: IEA electronic annotation

Associated genes (1):
- cyp1b1 (cytochrome P450 family 1 subfamily B member 1): implicated via orthology, IEA based on CYP1B1 (Hsa)

Further genes annotated to more specific terms (4):
- foxc1b (forkhead box C1b)
- tyr (tyrosinase)
- foxc1a (forkhead box C1a)
- lrp2a (low density lipoprotein receptor-related protein 2a)

Disease: hydrophthalmos
A primary congenital glaucoma characterized by early onset glaucoma in one or both eyes with elevated intraocular pressure and increased corneal diameter and has symptom early vision loss, increased corneal diameter, and increased corneal thickness. Hydrophthalmus is caused by congenital defects of the trabecular meshwork and anterior chamber angle that block aqueous outflow and raises intraocular pressure, leading to optic nerve atrophy and early vision loss.
Identifier: DOID:11212
Parent terms: is a primary congenital glaucoma; is a open-angle glaucoma; is a Infant, Newborn, Diseases; is a Eye Abnormalities
Child terms with annotated genes: buphthalmos (5)
